Activation of NF-kappaB in B cells
Homo sapiens, Harmonizome dataset Reactome Pathways 2014

Link: http://www.reactome.org/PathwayBrowser/#/R-HSA-1169091
Set type: pathway

Genes (66):
PSMC5, PSMB2, PSMB7, PSMC6, PSMF1, PSMB3, PSMA4, PSMA5, NFKB1, PSMB5, PSMD5, PSMD7, CUL1, PSMC2, PSMC3, PSME3, PSMA8, PSMD2, PSMD14, PSMD1, PSMD12, PSMA2, PSMD11, PSMA7, PSMB10,
REL, CHUK, PSMB6, PSMB1, PSMA1, MALT1, PSMB4, IKBKB, UBC, PSMD9, PSMB9, FBXW11, RPS27A, PSMC4, PSME2, PSMD6, PSMD10, PSMA6, PSME4, PSMA3, PSMD13, UBB, SKP1, PRKCB, PSMB8,
BCL10, IKBKG, MAP3K7, PSMD4, RELA, CARD11, NFKBIA, UBA52, PSME1, PSMD3, PSMB11, NFKBIE, NFKBIB, BTRC, PSMC1, PSMD8
